Yolk sac-derived myeloid-biased progenitor cell(YSMP), Blood
Homo sapiens, CellMarker 2.0

Papers: Mapping Human Pluripotent Stem Cell-derived Erythroid Differentiation by Single-cell Transcriptome Analysis. Genomics, proteomics & bioinformatics 2021 (PMID 34284135)
Tissue: Blood
Condition: normal

Marker genes (4):
- CD34 (CD34 molecule): experiment (PMID 34284135)
- CD44 (CD44 molecule (IN blood group)): experiment (PMID 34284135)
- MYB (MYB proto-oncogene, transcription factor): experiment (PMID 34284135)
- PTPRC (protein tyrosine phosphatase receptor type C): reported as CD45; experiment (PMID 34284135)
